regulation of transport
Rattus norvegicus, Gene Ontology annotations

Any process that modulates the frequency, rate or extent of the directed movement of substances (such as macromolecules, small molecules, ions) into, out of or within a cell, or between cells, by means of some agent such as a transporter or pore.

Identifier: GO:0051049
Parent terms: is a regulation of localization
Regulates: regulates transport
Child terms with annotated genes: regulation of phosphate transport (10); regulation of endocytosis (374); regulation of nucleobase-containing compound transport (18); regulation of lipid transport (184); regulation of intracellular transport (286); regulation of organic acid transport (102); regulation of transmembrane transport (476); regulation of monoatomic ion transport (478); regulation of secretion (811); positive regulation of transport (1024); negative regulation of transport (566); regulation of protein transport (531); regulation of neurotransmitter transport (148); regulation of norepinephrine uptake (2); regulation of amine transport (121); regulation of vesicle-mediated transport (478); regulation of peptide transport (284); regulation of transepithelial transport (5); regulation of transport across blood-brain barrier (1); regulation of mitochondrial outer membrane permeabilization involved in apoptotic signaling pathway (22); regulation of synaptic vesicle transport (5); regulation of melanosome transport (1); regulation of synaptic vesicle recycling (47); regulation of renal water transport (1)
Aspect: biological process
Further genes annotated only to more specific terms: 1890
Evidence codes: IEA electronic annotation; ISO sequence orthology

Genes annotated directly (1):
- Lepr (leptin receptor): involved in, ISO

Genes annotated directly: involved in, IEA (24):
- Bak1 (BCL2-antagonist/killer 1)
- Cacna1a (calcium voltage-gated channel subunit alpha1 A)
- Cacna1b (calcium voltage-gated channel subunit alpha1 B)
- Cacna1e (calcium voltage-gated channel subunit alpha1 E)
- Chd7 (chromodomain helicase DNA binding protein 7)
- Drd4 (dopamine receptor D4)
- Egf (epidermal growth factor)
- Eipr1 (EARP complex and GARP complex interacting protein 1)
- Gsg1l (GSG1-like)
- Inpp5k (inositol polyphosphate-5-phosphatase K)
- Itgb3 (integrin subunit beta 3)
- Kcnq1 (potassium voltage-gated channel subfamily Q member 1)
- Kiss1r (KISS1 receptor)
- Nedd4 (NEDD4 E3 ubiquitin protein ligase)
- Oprd1 (opioid receptor, delta 1)
- Oprk1 (opioid receptor, kappa 1)
- Oprl1 (opioid related nociceptin receptor 1)
- Oprm1 (opioid receptor, mu 1)
- P2rx7 (purinergic receptor P2X 7)
- Pclo (piccolo (presynaptic cytomatrix protein))
- Pink1 (PTEN induced kinase 1)
- Sphk1 (sphingosine kinase 1)
- Sphk2 (sphingosine kinase 2)
- Vps35 (VPS35 retromer complex component)
